Organism: Homo sapiens
Source: ChEA3 tissue library, upper GI
Content: genes co-expressed with the factor in samples of this tissue

Co-expressed genes (300):
ANXA6, TEC, CTD-2319I12.10, NACC2, ALOX12P2, TRAK2, VIT, HADHAP1, HMBS, R3HDM4, KRT90P, RP11-1084J3.1, KRTAP5-7, PRDM13, SPDYE22P, NRBF2P3, NF1P9, EEF1DP4, ACSM4, C11orf21, PPIAP31, SPMIP3, TRMT112P6, TMPRSS9, PAICSP4,
AC002543.2, RP11-453D16.2, SERPINI1, PCGF5, MAOB, HPS1, RHAG, GAPDHP76, RP11-32P22.1, C2orf15, CR1L, KCNK5, CICP11, PHOSPHO1, DMRT2, BCL2L1, GNGT2, TSPAN32, EHBP1L1, PLEK2, NTAN1P3, HBBP1, TRIM39, ANO2, SLC25A39,
BPIFC, KLF1, RP11-266L9.1, MARF1, PBXIP1, YPEL4, CBX7, PRELP, EPB42, LPIN2, LRP1, RNF123, TMEM63B, F8, ALDH1B1, HECTD4, SETD3, MEIS3P1, ALAS2, NT5DC3, KEL, TMEM9B, CCN5, HECA, C3,
HSPB7, GALNT15, PKD1, GPX3, TENT5C, MAOA, JPH2, AC255361.1, VWF, MYO7A, RP11-295K3.1, ANKFY1, NCOA4, CALCOCO1, FYCO1, TMCC2, SMTN, GYPA, ZNF106, SELENBP1, ZHX3, NPR1, ITGA5, HBQ1, FECH,
KIF1C, PTPRS, EPAS1, TRIM58, PABPC1P1, GSN, RUNDC3A, KCNJ10, CRIM1, AMY1A, NF2, SORBS1, IRS2, GABRA5, SVIL, HBP1, TRPC6, TRIM60P18, PPP1R16B, CACNA1H, ATG4A, AQP1, TENT5B, FAM217A, CYP4X1,
DAAM2, PPP1R12C, PALLD, NDEL1, PKP4, HSPG2, RARRES1, UBR4, SKI, RP11-428L21.2, TLN1, SLC36A1, AHSP, PYGB, ARG1, DGKG, MAPK11, SORT1, KBTBD4, MPP1, IRAG1, MYO1C, CCDC69, FNIP2, DMPK,
FKBP8, HTR2B, AXL, C4B, TCAF1P1, MMRN1, PPTC7, FBXO31, TNS1, LYL1, LAMB2, ARL4A, ANKRD26P1, SBNO2, STOM, ZBTB47, ITGA7, ADCY5, AOX1, SFRP5, MAMDC2, TNXB, PRUNE2, USP9YP4, SAMHD1,
NRXN3, COL12A1, KANK2, SEC14L1, RP11-195F19.5, CHRDL1, TMEM129, AHNAK, EXOC4, PCDHGB1, SEC14L3, COL4A4, AGL, ACOX1, IGSF9B, HSPB8, A4GALT, PTK2B, KLF9, GJA9, FAM81A, KMT2D, TMX3, KCNMA1, HCRTR1,
MED16, ATP13A5, PTPN21, PACSIN2, NEIL2, GLRX5, RNH1, ESYT2, ARRDC4, RAB2B, PLXNB1, ITGAV, RP11-341D18.2, SYNPO2, TACC1, FOXO3B, SERINC3, WDR26, FPR3, HMCN1, PTGS1, HLA-E, RP11-548K23.11, TMEM245, MRPL37P1,
PLIN4, AC090498.1, TRPV2, HIPK3, HUWE1, IGF2R, TESK1, FLNA, CSRP1, SLC25A37, SYNE3, LAMA2, MYH11, RP11-347H15.2, SLC26A3, MYZAP, PPME1, TMEM63C, FLNC, PPP6R1, CDC42BPB, LAMC1, CPEB4, FBXW4P1, NR2C2,
PIP5K1C, PGM5, SPEG, SGMS1, FKBP5, TCL1A, USP32, RP11-212P7.1, MEDAG, CCNL1, DOCK11, ASB2, TOM1L2, ADAM15, KDM7A, GCM1, FOSL2, GYPB, USP9X, ACTN1, PCDHGA7, GIMAP6, CNN1, CYP4Z1, MSMO1,
IL6ST, RP11-454F8.2, C7, WDFY3, GMPR, LPP, OSBP2, ZFYVE9, PPP1R12B, TMEM252, MTND2P28, TTC23, AHNAK2, COL8A2, PLEKHF1, NOMO3, DUSP3, ABCC1, FCGR2C, RAP1GAP, BLVRB, DAG1, TCP11L2, ANO8, FSCN2

Transcription factor: FOXO4 (forkhead box O4)
